Organism: Gallus gallus
Source: Gene Ontology annotations
Aspect: molecular function
Evidence codes: IEA electronic annotation

Genes annotated directly (2):
- PCSK9 (proprotein convertase subtilisin/kexin type 9): enables, IEA
- APOA1: enables, IEA

Further genes annotated to more specific terms (2):
ABCA12, CDC42

GO term: apolipoprotein receptor binding
Binding to an apolipoprotein receptor.
Identifier: GO:0034190
Parent terms: is a signaling receptor binding
Child terms with annotated genes: apolipoprotein A-I receptor binding (3)
